Organism: Homo sapiens
Source: Harmonizome dataset GO Biological Process Annotations 2015
Set type: biological process

Genes (7):
- REN (renin)
- SLC6A4 (solute carrier family 6 member 4)
- RAPGEF2 (Rap guanine nucleotide exchange factor 2)
- HCN4 (hyperpolarization activated cyclic nucleotide gated potassium channel 4)
- HCN2 (hyperpolarization activated cyclic nucleotide gated potassium and sodium channel 2)
- PDE2A (phosphodiesterase 2A)
- PDE3A (phosphodiesterase 3A)

Gene list: response to cgmp
Any process that results in a change in state or activity of a cell or an organism (in terms of movement, secretion, enzyme production, gene expression, etc.) as a result of a cGMP (cyclic GMP, guanosine 3',5'-cyclophosphate) stimulus. (Gene Ontology, GO_0070305)
Link: http://amigo.geneontology.org/amigo/term/GO:0070305
